Organism: Saccharomyces cerevisiae
Source: TFLink, small- and large-scale evidence

Targets (2):
AAH1 YRF1-6

Transcription factor: HST3 (NAD-dependent histone deacetylase HST3)
